HMX2 (Homo sapiens): relations recorded in curated interaction databases

HMX2 interacts with CALB2 (BioGRID) [PMID 33961781]; LHPP (BioGRID) [PMID 33961781]; PIAS1 (BioGRID) [PMID 34537242]; STAMBPL1 (IntAct) [PMID 19615732]; USP38 (IntAct) [PMID 19615732].